# chemical compound accumulation: decreased (sterol)

Organism: Saccharomyces cerevisiae S288C
Source: Saccharomyces Genome Database phenotype annotations

Genes whose perturbation gives this phenotype (23):
- ADA2 (chromatin-binding transcription regulator ADA2): unspecified, classical genetics, upc2-1 mutant background; transposon insertion; tritium suicide selection PMID:19060182
- AIM44 (Aim44p): unspecified, classical genetics, upc2-1 mutant background; transposon insertion; tritium suicide selection PMID:19060182
- BEM2 (GTPase-activating protein BEM2): unspecified, classical genetics, upc2-1 mutant background; transposon insertion; tritium suicide selection PMID:19060182
- COS10 (Cos10p): unspecified, classical genetics, upc2-1 mutant background; transposon insertion; tritium suicide selection PMID:19060182
- DCR2 (phosphoprotein phosphatase): unspecified, classical genetics, upc2-1 mutant background; transposon insertion; tritium suicide selection PMID:19060182
- DET1 (acid phosphatase DET1): unspecified, classical genetics, upc2-1 mutant background; transposon insertion; tritium suicide selection PMID:19060182
- ELF1 (Elf1p): unspecified, classical genetics, upc2-1 mutant background; transposon insertion; tritium suicide selection PMID:19060182
- ERR3 (phosphopyruvate hydratase ERR3): unspecified, classical genetics, upc2-1 mutant background; transposon insertion; tritium suicide selection PMID:19060182
- HOF1 (formin-binding protein HOF1): unspecified, classical genetics, upc2-1 mutant background; transposon insertion; tritium suicide selection PMID:19060182
- LAM4 (Lam4p): unspecified, classical genetics, upc2-1 mutant background; transposon insertion; tritium suicide selection PMID:19060182
- NFS1 (cysteine desulfurase): unspecified, classical genetics, upc2-1 mutant background; transposon insertion; tritium suicide selection PMID:19060182
- PPZ2 (salt homeostasis regulator): unspecified, classical genetics, upc2-1 mutant background; transposon insertion; tritium suicide selection PMID:19060182
- RAM1 (protein farnesyltransferase): unspecified, classical genetics, upc2-1 mutant background; transposon insertion; tritium suicide selection PMID:19060182
- RAS2 (Ras family GTPase RAS2): unspecified, classical genetics, upc2-1 mutant background; transposon insertion; tritium suicide selection PMID:19060182
- RDN25-1 (25S ribosomal RNA): unspecified, classical genetics, upc2-1 mutant background; transposon insertion; tritium suicide selection PMID:19060182
- RRF1 (Rrf1p): unspecified, classical genetics, upc2-1 mutant background; transposon insertion; tritium suicide selection PMID:19060182
- SCY1 (Scy1p): unspecified, classical genetics, upc2-1 mutant background; transposon insertion; tritium suicide selection PMID:19060182
- TCD2 (tRNA threonylcarbamoyladenosine dehydratase): unspecified, classical genetics, upc2-1 mutant background; transposon insertion; tritium suicide selection PMID:19060182
- THI13 (4-amino-5-hydroxymethyl-2-methylpyrimidine phosphate synthase): unspecified, classical genetics, upc2-1 mutant background; transposon insertion; tritium suicide selection PMID:19060182
- TVP18 (Tvp18p): unspecified, classical genetics, upc2-1 mutant background; transposon insertion; tritium suicide selection PMID:19060182
- UPC2 (Upc2p): unspecified, classical genetics, upc2-1 mutant background; transposon insertion; tritium suicide selection PMID:19060182
- YFL040W (uncharacterized protein): unspecified, classical genetics, upc2-1 mutant background; transposon insertion; tritium suicide selection PMID:19060182
- YKU80 (ATP-dependent DNA helicase YKU80): unspecified, classical genetics, upc2-1 mutant background; transposon insertion; tritium suicide selection PMID:19060182

Parent terms: is a chemical compound accumulation: decreased
